Organism: Caenorhabditis elegans
Source: Alliance of Genome Resources disease annotations
Evidence codes: IEA electronic annotation

Associated genes (1):
- bris-1 (SEC7 domain-containing protein): implicated via orthology, IEA based on IQSEC2 (Hsa)

Disease: X-linked neurodevelopmental disorder with poor or absent speech and behavioral abnormalities
A syndromic X-linked intellectual disability characterized by global developmental delay apparent from infancy, hypotonia with delayed walking or inability to walk, severe-to-profound intellectual disability with poor or absent speech, and early-onset epilepsy that has material basis in hemizygous or heterozygous mutation in the IQSEC2 gene on chromosome Xp11. Females may be less severely affected than males.
Identifier: DOID:0070698
Synonyms: NEDXSB
Parent terms: is a syndromic X-linked intellectual disability; is a X-linked dominant disease
